HP_MILD_FETAL_VENTRICULOMEGALY
Homo sapiens, MSigDB 2026.2.Hs, Human Phenotype Ontology

Mild fetal ventriculomegaly. A kind of ventriculomegaly occurring in the fetal period and usually diagnosed by prenatal ultrasound. Cerebral ventriculomegaly is defined by atrial measurements 10 mm or more. Mild ventriculomegaly (MVM) is defined as measurements between 10 and 15 mm. Measurements are obtained from an axial plane at the level of the thalamic nuclei just below the standard image to measure the BPD (PMID:16100637). [https://orcid.org/0000-0002-0736-9199, PMID:16100637]

Exact source: HP:0010952

Members (8):
ASXL2, CDC42BPB, DPYSL5, MRPS16, MYT1L, ZIC1, ZIC4, ZRSR2
